Organism: Bos taurus
Source: Gene Ontology annotations
Aspect: molecular function
Evidence codes: IBA biological aspect of ancestor; IEA electronic annotation

Genes annotated directly (1):
- ECH1 (enoyl-CoA hydratase 1): enables, IEA; IBA

GO term: delta(3,5)-delta(2,4)-dienoyl-CoA isomerase activity
Catalysis of the reaction: a (3E,5Z)-dienoyl-CoA = a (2E,4E)-(5,6-saturated)-dienoyl-CoA.
Identifier: GO:0051750
Synonyms: delta(3,5),delta(2,4)-dienoyl-coenzyme A isomerase activity; delta3,5-delta2,4-dienoyl-CoA isomerase activity
Parent terms: is a intramolecular oxidoreductase activity, transposing C=C bonds
